Relations of Homo sapiens STRADB in curated interaction databases, through Pathway Commons

STRADB interacts with CAB39 (IntAct/BioGRID/HPRD) [PMID 14676191, 23414517, 28514442, 32707033, 33961781]; CCT2 (IntAct/BioGRID) [PMID 28514442, 32707033, 33961781]; CCT3 (IntAct/BioGRID) [PMID 28514442, 32707033]; CCT4 (IntAct/BioGRID) [PMID 32707033]; CCT5 (IntAct/BioGRID) [PMID 32707033]; CCT6A (IntAct/BioGRID) [PMID 32707033]; CCT6B (IntAct/BioGRID) [PMID 28514442, 32707033, 33961781]; CCT7 (IntAct/BioGRID) [PMID 28514442, 32707033]; CCT8 (IntAct/BioGRID) [PMID 32707033]; CREB1 (BioGRID) [PMID 33961781]; DDX39A (BioGRID) [PMID 32393512]; ELAVL1 (BioGRID) [PMID 19322201]; GRB2 (IntAct/BioGRID) [PMID 18230642, 18624398]; MAP3K7 (BioGRID/HPRD) [PMID 12048196]; MYO18A (BioGRID) [PMID 33961781]; NBEA (IntAct/BioGRID) [PMID 28514442, 33961781]; NEB (IntAct/BioGRID) [PMID 23414517]; PIP4K2A (IntAct/BioGRID) [PMID 28514442, 33961781]; RPS6KA2 (IntAct/BioGRID) [PMID 28514442]; RPS6KA3 (IntAct/BioGRID) [PMID 28514442]; STK11 (BIND/IntAct/BioGRID/HPRD) [PMID 14676191, 20562859, 28514442, 32707033, 33961781, 34591612 and 1 more]; STUB1 (IntAct/BioGRID) [PMID 32707033]; SUGT1 (IntAct/BioGRID) [PMID 32707033]; TCP1 (IntAct/BioGRID) [PMID 32707033, 33961781]; TIMM13 (IntAct/BioGRID) [PMID 32707033].
STRADB interacts with TIMM8A (IntAct/BioGRID) [PMID 32707033]; TNIK (IntAct) [PMID 31413325]; TRAF6 (BioGRID/HPRD) [PMID 12048196]; XIAP (BioGRID/HPRD) [PMID 12048196].
STRADB is in a complex with CAB39 (IntAct) [PMID 14681455, 19892943]; CAB39L (IntAct) [PMID 14681455, 19892943]; STK11 (IntAct) [PMID 14681455, 19892943].